Organism: Mus musculus
Source: Enrichr library MGI Mammalian Phenotype Level 4 2024
Set type: genes associated with a phenotype
Resource: http://www.informatics.jax.org/

Genes (121):
- Mrps35 (mitochondrial ribosomal protein S35)
- Mta3 (metastasis associated 3)
- Cul7 (cullin 7)
- Lrp5 (low density lipoprotein receptor-related protein 5)
- Pkd1 (polycystin 1, transient receptor potential channel interacting)
- Satb2 (special AT-rich sequence binding protein 2)
- Cav1 (caveolin 1, caveolae protein)
- Nabp2 (nucleic acid binding protein 2)
- Sox9 (SRY (sex determining region Y)-box 9)
- Sp7 (Sp7 transcription factor 7)
- Cnot3 (CCR4-NOT transcription complex, subunit 3)
- Smpd3 (sphingomyelin phosphodiesterase 3, neutral)
- Ank (progressive ankylosis)
- Sfrp4 (secreted frizzled-related protein 4)
- Tshr (thyroid stimulating hormone receptor)
- Prss50 (serine protease 50)
- Col1a1 (collagen, type I, alpha 1)
- Parvb (parvin, beta)
- Sox11 (SRY (sex determining region Y)-box 11)
- GULOP
- Egr2 (early growth response 2)
- Glce (glucuronyl C5-epimerase)
- Mysm1 (myb-like, SWIRM and MPN domains 1)
- Trip11 (thyroid hormone receptor interactor 11)
- Dhx40 (DEAH-box helicase 40)
- Calca (calcitonin/calcitonin-related polypeptide, alpha)
- Nfix (nuclear factor I/X)
- Sostdc1 (sclerostin domain containing 1)
- Clk1 (CDC-like kinase 1)
- Sbno2 (strawberry notch 2)
- Fam117b (family with sequence similarity 117, member B)
- Sox5 (SRY (sex determining region Y)-box 5)
- Gse1 (genetic suppressor element 1, coiled-coil protein)
- Ttll4 (tubulin tyrosine ligase-like family, member 4)
- Aldh2 (aldehyde dehydrogenase 2, mitochondrial)
- Elk4 (ETS transcription factor ELK4)
- Pyy (peptide YY)
- Firrm (FIGNL1 interacting regulator of recombination and mitosis)
- Slc38a10 (solute carrier family 38, member 10)
- Sp3 (trans-acting transcription factor 3)
- Pgd (phosphogluconate dehydrogenase)
- Hs2st1 (heparan sulfate 2-O-sulfotransferase 1)
- Rnf169 (ring finger protein 169)
- Tnnt3 (troponin T3, skeletal, fast)
- Cyp27b1 (cytochrome P450, family 27, subfamily b, polypeptide 1)
- Mmp14 (matrix metallopeptidase 14 (membrane-inserted))
- Nell1 (NEL-like 1)
- Gli3 (GLI-Kruppel family member GLI3)
- Ihh (Indian hedgehog)
- Pkdcc (protein kinase domain containing, cytoplasmic)
- Xbp1 (X-box binding protein 1)
- Flnb (filamin, beta)
- Pth1r (parathyroid hormone 1 receptor)
- Ror2 (receptor tyrosine kinase-like orphan receptor 2)
- Atf4 (activating transcription factor 4)
- Nog (noggin)
- Spp1 (secreted phosphoprotein 1)
- Amer1 (APC membrane recruitment 1)
- Cilk1 (ciliogenesis associated kinase 1)
- Crtap (cartilage associated protein)
- Casr (calcium-sensing receptor)
- Sin3b (transcriptional regulator, SIN3B (yeast))
- Prkar1a (protein kinase, cAMP dependent regulatory, type I, alpha)
- Pthlh (parathyroid hormone-like peptide)
- Phex (phosphate regulating endopeptidase homolog, X-linked)
- Per2 (period circadian clock 2)
- Esr2 (estrogen receptor 2 (beta))
- Cyb561 (cytochrome b-561)
- Marchf9 (membrane associated ring-CH-type finger 9)
- Ibsp (integrin binding sialoprotein)
- Hoxc10 (homeobox C10)
- Gprc6a (G protein-coupled receptor, family C, group 6, member A)
- Lmna (lamin A)
- Fgf23 (fibroblast growth factor 23)
- Mta1 (metastasis associated 1)
- Runx3 (runt related transcription factor 3)
- Notch3 (notch 3)
- Serpinf1 (serine (or cysteine) peptidase inhibitor, clade F, member 1)
- Mpi (mannose phosphate isomerase)
- Tnfrsf11a (tumor necrosis factor receptor superfamily, member 11a, NFKB activator)
- Vdr (vitamin D (1,25-dihydroxyvitamin D3) receptor)
- Gna11 (guanine nucleotide binding protein, alpha 11)
- Grin2d (glutamate receptor, ionotropic, NMDA2D (epsilon 4))
- Babam2 (BRISC and BRCA1 A complex member 2)
- Fgl1 (fibrinogen-like protein 1)
- Naca (nascent polypeptide-associated complex alpha polypeptide)
- Stag1 (STAG1 cohesin complex component)
- Prlr (prolactin receptor)
- Cisd2 (CDGSH iron sulfur domain 2)
- Sost (sclerostin)
- Runx2 (runt related transcription factor 2)
- Lrrk1 (leucine-rich repeat kinase 1)
- Thrb (thyroid hormone receptor beta)
- Inpp4b (inositol polyphosphate-4-phosphatase, type II)
- Tbc1d2b (TBC1 domain family, member 2B)
- Nos2 (nitric oxide synthase 2, inducible)
- Il10 (interleukin 10)
- Nos3 (nitric oxide synthase 3, endothelial cell)
- Nmnat1 (nicotinamide nucleotide adenylyltransferase 1)
- Esr1 (estrogen receptor 1 (alpha))
- Ddr1 (discoidin domain receptor family, member 1)
- Pth (parathyroid hormone)
- Enpp1 (ectonucleotide pyrophosphatase/phosphodiesterase 1)
- KIAA1549L
- Slc20a1 (solute carrier family 20, member 1)
- Tbx22 (T-box 22)
- Acp2 (acid phosphatase 2, lysosomal)
- Rps6ka3 (ribosomal protein S6 kinase A3)
- Col1a2 (collagen, type I, alpha 2)
- Xylb (xylulokinase homolog (H. influenzae))
- Rassf2 (Ras association (RalGDS/AF-6) domain family member 2)
- Sqstm1 (sequestosome 1)
- Epc1 (enhancer of polycomb homolog 1)
- Sik3 (SIK family kinase 3)
- Acp5 (acid phosphatase 5, tartrate resistant)
- Thra (thyroid hormone receptor alpha)
- Gc (vitamin D binding protein)
- Tcirg1 (T cell, immune regulator 1, ATPase, H+ transporting, lysosomal V0 protein A3)
- Dkk2 (dickkopf WNT signaling pathway inhibitor 2)
- Ddx52 (DExD box helicase 52)
- Irs1 (insulin receptor substrate 1)

Gene set: Abnormal Bone Mineralization MP:0002896
